# thin frontal bone

Organism: Mus musculus
Source: Mouse Genome Informatics, Mammalian Phenotype annotations of single-gene genotypes

reduced thickness of the single bone forming the forehead and roof of the eye orbit

Genes whose perturbation gives this phenotype (4):
- Fgfr3 (fibroblast growth factor receptor 3): Fgfr3<tm1.1Aomw>/Fgfr3<+> PMID:19086028; Fgfr3<tm1.1Aomw>/Fgfr3<tm1.1Aomw> PMID:19086028
- Ifitm5 (interferon induced transmembrane protein 5): Ifitm5<tm1Nha>/Ifitm5<tm1Nha> PMID:20838829
- Mn1 (Mn1 proto-oncogene, transcriptional regulator): Mn1<tm1Ecz>/Mn1<tm1Ecz> PMID:15870292
- Nell1 (NEL-like 1): Nell1<l7R6-6R>/Nell1<l7R6-6R> PMID:16537572

Identifier: MP:0030275
Synonyms: decreased frontal bone thickness; reduced frontal bone thickness; thinned frontal bone
Parent terms: is a small frontal bone; is a thin neurocranium
